Gerbilliscus gambianus: curated Gene Ontology annotations
Source: UniProt-GOA
Evidence codes: ISS sequence or structural similarity

cholesterol metabolic process (biological process, GO:0008203)
- LCAT (Phosphatidylcholine-sterol acyltransferase): involved in, ISS

phosphatidylcholine metabolic process (biological process, GO:0046470)
- LCAT: involved in, ISS

extracellular region (cellular component, GO:0005576)
- LCAT: located in, ISS

phosphatidylcholine-sterol O-acyltransferase activity (molecular function, GO:0004607)
- LCAT: enables, ISS
